PDK1
Homo sapiens, Harmonizome dataset Pathway Commons Protein-Protein Interactions

pyruvate dehydrogenase kinase, isozyme 1. Pyruvate dehydrogenase (PDH) is a mitochondrial multienzyme complex that catalyzes the oxidative decarboxylation of pyruvate and is one of the major enzymes responsible for the regulation of homeostasis of carbohydrate fuels in mammals. The enzymatic activity is regulated by a phosphorylation/dephosphorylation cycle. Phosphorylation of PDH by a specific pyruvate dehydrogenase kinase (PDK) results in inactivation. Multiple alternatively spliced transcript variants have been found for this gene. [provided by RefSeq, Jun 2013] (NCBI Entrez Gene Database, 5163)

Link: http://www.ncbi.nlm.nih.gov/gene/5163
Set type: interacting protein
Association: protein-protein associations from low-throughput or high-throughput protein-protein interaction data
Measurement: association by data aggregation

Genes (28):
- ABL1 (ABL proto-oncogene 1, non-receptor tyrosine kinase)
- AKT1 (AKT serine/threonine kinase 1)
- DLAT (dihydrolipoamide S-acetyltransferase)
- DLD (dihydrolipoamide dehydrogenase)
- EGFR (epidermal growth factor receptor)
- EPAS1 (endothelial PAS domain protein 1)
- FGFR1 (fibroblast growth factor receptor 1)
- FLT3 (fms related receptor tyrosine kinase 3)
- JAK2 (Janus kinase 2)
- KAT2B (lysine acetyltransferase 2B)
- MAX (MYC associated transcriptional regulator X)
- MYC (MYC proto-oncogene, bHLH transcription factor)
- PDHA1 (pyruvate dehydrogenase E1 subunit alpha 1)
- PDHA2 (pyruvate dehydrogenase E1 subunit alpha 2)
- PDHB (pyruvate dehydrogenase E1 subunit beta)
- PDHX (pyruvate dehydrogenase complex component X)
- PDK2 (pyruvate dehydrogenase kinase 2)
- PKN1 (protein kinase N1)
- PKN2 (protein kinase N2)
- RALGDS (ral guanine nucleotide dissociation stimulator)
- RPS6KB1 (ribosomal protein S6 kinase B1)
- RPTOR (regulatory associated protein of MTOR complex 1)
- SGK1 (serum/glucocorticoid regulated kinase 1)
- SGK3 (serum/glucocorticoid regulated kinase family member 3)
- UBC (ubiquitin C)
- USP4 (ubiquitin specific peptidase 4)
- XRCC6 (X-ray repair cross complementing 6)
- YWHAQ (tyrosine 3-monooxygenase/tryptophan 5-monooxygenase activation protein theta)
